GO0009052 pentose phosphate shunt non oxidative branch
Mus musculus, miEAA, miRWalk GO mature

microRNAs (1):
- mmu-let-7b-5p
